Veno-Occlusive Disease
Rattus norvegicus, Rat Genome Database disease ontology annotations

Identifier: DOID:9004096
Synonyms: venoocclusive disease
Parent terms: is a vascular disease
Child terms with annotated genes: hepatic veno-occlusive disease (11)
Evidence codes: ISO sequence orthology

Genes annotated directly (1):
- RT1-Bb (RT1 class II, locus Bb): ISO PMID:18272668

Further genes annotated to more specific terms (11):
- Adamts13 (ADAM metallopeptidase with thrombospondin type 1 motif, 13)
- Asip (agouti signaling protein)
- Csf3 (colony stimulating factor 3)
- Gstm1 (glutathione S-transferase mu 1)
- Hfe (homeostatic iron regulator)
- Hmox1 (heme oxygenase 1)
- Mmp9 (matrix metallopeptidase 9)
- Mthfr (methylenetetrahydrofolate reductase)
- Ocln (occludin)
- Sp110 (SP110 nuclear body protein)
- Thbs1 (thrombospondin 1)
